PD189808
Homo sapiens, Probes & Drugs

Targets (5):
- CACNA1C (calcium voltage-gated channel subunit alpha1 C): biochemical pActivity 4.92
- EPHX1 (epoxide hydrolase 1): biochemical pActivity 4.17
- EPHX2 (epoxide hydrolase 2): biochemical pActivity 8.12; cellular pActivity 8.1
- KCNH2 (potassium voltage-gated channel subfamily H member 2): biochemical pActivity 5.09
- SCN5A (sodium voltage-gated channel alpha subunit 5): biochemical pActivity 5.0
